Left posterior fascicular block
Homo sapiens, Human Phenotype Ontology gene annotations

Conduction block in the posterior division of the left bundle branch of the bundle of His.

Identifier: HP:0005172
Synonyms: Left posterior hemiblock
Parent terms: is a Left bundle branch block

Genes with this phenotype in their diseases (1):
- SCN5A (sodium voltage-gated channel alpha subunit 5): progressive familial heart block, type 1A (OMIM:113900, 3/15)
